Gene list: DPM3
Species: Homo sapiens
Database: Harmonizome dataset Pathway Commons Protein-Protein Interactions
Description: dolichyl-phosphate mannosyltransferase polypeptide 3. Dolichol-phosphate mannose (Dol-P-Man) serves as a donor of mannosyl residues on the lumenal side of the endoplasmic reticulum (ER). Lack of Dol-P-Man results in defective surface expression of GPI-anchored proteins. Dol-P-Man is synthesized from GDP-mannose and dolichol-phosphate on the cytosolic side of the ER by the enzyme dolichyl-phosphate mannosyltransferase. The protein encoded by this gene is a subunit of dolichyl-phosphate mannosyltransferase and acts as a stabilizer subunit of the dolichyl-phosphate mannosyltransferase complex. [provided by RefSeq, Jul 2008] (NCBI Entrez Gene Database, 54344)
Link: http://www.ncbi.nlm.nih.gov/gene/54344
Set type: interacting protein
Association: protein-protein associations from low-throughput or high-throughput protein-protein interaction data
Measurement: association by data aggregation

Genes (159):
RPL11 NUP133 DIS3 CNP SLC25A4 TRAP1 RPL3 NDUFB4 DHX16 MYL1 HACD3 PKM TOR1AIP1 PFKP SF3B3 CALML5 RPS7 RPS19 AP2M1 NUCLEOLIN TUBA1A IGHA1 DNAJA1 RPS27 RACK1
CAMK2G CDK2 RBM39 SLC25A5 EFTUD2 VPS4A RPL14 FARSA YWHAE ACTA1 LRRK2 WDR5 ACTR1B ATP2A2 UBE3C RPL19 RPL13 SPTLC1 DPM1 RPS11 THOC1 DIAPH1 RPS8 DDB1 MYL6
SF3B2 MOGS COPG2 CYFIP1 RPL12 LDHB ALDH8A1 KIF2A SLC25A11 COX6C CCT5 H2AC19 SMAP1 MTHFD2 MCM3 NUP160 LDHAL6A H2BC3 SLC25A22 NOMO2 PTCD3 KPNB1 PGM3 RPS15A SLFN5
HNRNPR CCT3 PYGB NUP107 ABCE1 RPL23 ATP5PO PSMD2 CYFIP2 RPS5 SLC25A1 RO60 PSMC6 IPO5 MMS19 RPS14 POLD1 MSH5 RPL24 ACLY HK1 AFG3L2 RPL23A EIF3L COPE
NCLN ACTG1 SAMHD1 SLC25A6 HELLS YME1L1 RPS2 IQGAP3 LAS1L LRRC47 NAT1 COQ8A TP53 DDX3X AP3B1 PSMD5 SENP3 PCNA PSMD6 EEF2 RPS16 SSR4 HNRNPH3 WASF1 RPLP0
AIFM1 ACSL5 ATP5F1A RPL10A TUFM LBR WASF2 LDHA PTGS2 PRPF6 SFXN1 RPS4Y1 MAGED2 GTF2I HSPB1 RPS3 PHB1 RPS23 DDX5 MYO1C CKAP5 KHSRP DPM2 IGKC TUBG1
MSH2 RPS3A EEF1G AP1G2 MYO1B PYCR1 RPS20 MYO1D NTPCR
